Organism: Homo sapiens
Source: Probes & Drugs

Targets (12):
- HDA106: biochemical pActivity 6.05
- HDAC1 (histone deacetylase 1): cellular pActivity 6.62
- HDAC10 (histone deacetylase 10): cellular pActivity 6.62
- HDAC11 (histone deacetylase 11): cellular pActivity 6.62
- HDAC2 (histone deacetylase 2): cellular pActivity 6.62
- HDAC3 (histone deacetylase 3): cellular pActivity 6.62
- HDAC4 (histone deacetylase 4): cellular pActivity 6.62
- HDAC5 (histone deacetylase 5): cellular pActivity 6.62
- HDAC6 (histone deacetylase 6): cellular pActivity 6.62
- HDAC7 (histone deacetylase 7): cellular pActivity 6.62
- HDAC8 (histone deacetylase 8): cellular pActivity 6.62
- HDAC9 (histone deacetylase 9): cellular pActivity 6.62

Compound: N-(5-Hydroxycarbamoyl-pentyl)-benzamide
